Organism: Homo sapiens
Source: Enrichr library Achilles fitness
Set type: genes whose shRNA knockdown changes the fitness of a cancer cell line more than in other lines
Resource: http://www.broadinstitute.org/achilles

Fitness increased (248):
ABCC11, ABCC3, ACADL, ACR, ACTB, AGAP2, AHCYL1, AK3, AKAP10, ALS2CL, ANKRD20A9P, AP1S3, ARCN1, ARHGEF39, ATP5MF-PTCD1, ATP6V1G2-DDX39B, BCAP29, BCLAF1, BCR, BOLA3-DT, BRCA1, CACNA2D2, CASP6, CBFA2T3, CCL21,
CCL7, CCT5, CCT6A, CDC40, CENPF, CHRNB1, CISH, COMT, COPA, CPA6, CSE1L, CST11, CTSG, CYP20A1, DDX39B, DDX51, DGKE, DHX16, DNAJA3, ECH1, EFNA2, EFTUD2, EIF2B3, EIF2S2, EIF3E,
EIF3F, EIF4A3, EIF6, ELOB, EOMES, ESM1, EXO1, EZH2, FAF2, FAM131B, FIP1L1, FMNL1, FOXP2, FREM1, FRK, GAP43, GGPS1, GNE, GPR143, GPR83, GPS1, GRIN3A, GTF2H5, GTF3C4, H2AC17,
HDAC8, HNF1B, HNF4G, HNRNPA1L2, HNRNPH2, HPGDS, HSPA14, HYOU1, IARS2, ICAM5, INSM2, ISY1, ISY1-RAB43, KARS1, KAT2A, KMT2A, KRR1, KRT13, LILRP2, LIMD1, LOC731605, LONP1, LRP6, LSM3, LTBP4,
MAST2, MASTL, MAX, MCM5, MDH1B, MED14, METAP2, MRPL38, MYBBP1A, NAA10, NCBP2, NCOA2, NDUFAF1, NDUFB10, NDUFB7, NEDD8, NIFK, NRAS, NSD2, NUCKS1, NUP153, NUP205, NUP214, NUP93, NXF1,
OR1B1, PACSIN1, PAQR6, PARP10, PAXBP1, PCDH15, PDE7A, PGP, PHB2, PMPCB, PNPT1, POLA1, POLD1, POLE, POLR2E, POP5, PPP2R2A, PPP4C, PRDM10, PRKDC, PRPF3, PRPF38B, PRPF6, PRR11, PSMB6,
PSMC1, PSMC4, PSMD12, PSMD2, PSMD3, PSMD7, PUF60, PVR, PXMP4, QTRT2, RAB29, RAB3B, RBBP4, RBBP5, RBM10, RBM17, RBM8A, RBMX, RFC4, RICTOR, RING1, RPA3, RPL23AP64, RPL36A-HNRNPH2, RPP40,
RPS14, RPS25, RPS4X, RPS8, RPS9, RUVBL2, SACS, SCRT1, SEC13, SENP8, SEPTIN14, SEPTIN3, SF3A1, SF3A2, SF3B4, SFPQ, SHC4, SIN3A, SLC14A1, SLC17A4, SLC2A5, SLC34A2, SLC37A1, SLC6A16, SMC2,
SMU1, SNRPA1, SNRPC, SNRPD1, SNRPG, SOD1, SP3, SPN, SRRT, SRSF1, SRSF2, SSRP1, SULT1C4, SUPT6H, TACC3, TAF10, TAF2, TAF3, TAF8, TAS2R14, TAS2R50, TCEA3, TCERG1L, TCOF1, TIGAR,
TIMM8A, TIPE1, TMEFF2, TMEM94, TNFRSF9, TOMM40, TPO, TRAF3IP2, TRMT9B, TRPM6, U2AF2, UBE2D1, UBR5, UIMC1, UVRAG, VANGL1, VARS1, WWTR1, ZBTB8A, ZC3H18, ZFP14, ZNF382, ZNF805

Fitness decreased (149):
- MDM4 (MDM4 regulator of p53)
- LPAR4 (lysophosphatidic acid receptor 4)
- PSIP1 (PC4 and SRSF1 interacting protein 1)
- TWF1 (twinfilin actin binding protein 1)
- UGT1A5 (UDP glucuronosyltransferase family 1 member A5)
- RND3 (Rho family GTPase 3)
- DUX4 (double homeobox 4)
- ZNF124 (zinc finger protein 124)
- CRACR2A (calcium release activated channel regulator 2A)
- PLAAT1 (phospholipase A and acyltransferase 1)
- NDUFB4 (NADH:ubiquinone oxidoreductase subunit B4)
- IPMK (inositol polyphosphate multikinase)
- APAF1 (apoptotic peptidase activating factor 1)
- ZNF793 (zinc finger protein 793)
- CYB561 (cytochrome b561)
- INPP5A (inositol polyphosphate-5-phosphatase A)
- CRELD2 (CRELD disulfide isomerase 2)
- UGT1A3 (UDP glucuronosyltransferase family 1 member A3)
- SERPINB8 (serpin family B member 8)
- CLPB (ClpB family mitochondrial disaggregase)
- ANK3 (ankyrin 3)
- PRCC (proline rich mitotic checkpoint control factor)
- MAN1A2 (mannosidase alpha class 1A member 2)
- SFXN2 (sideroflexin 2)
- PLCB2 (phospholipase C beta 2)
- GCM1 (GCM transcription factor 1)
- TRIM27 (tripartite motif containing 27)
- RAB5B (RAB5B, member RAS oncogene family)
- C11orf24 (chromosome 11 open reading frame 24)
- ENAM (enamelin)
- ST8SIA2 (ST8 alpha-N-acetyl-neuraminide alpha-2,8-sialyltransferase 2)
- TAS2R5 (taste 2 receptor member 5)
- GVINP1 (GTPase, very large interferon inducible pseudogene 1)
- OSR1 (odd-skipped related transcription factor 1)
- PLA2G6 (phospholipase A2 group VI)
- RNF168 (ring finger protein 168)
- SLC16A7 (solute carrier family 16 member 7)
- TSLP (thymic stromal lymphopoietin)
- EDA (ectodysplasin A)
- ATP6V1B1 (ATPase H+ transporting V1 subunit B1)
- GYS2 (glycogen synthase 2)
- DUX4L6 (double homeobox 4 like 6 (pseudogene))
- G2E3 (G2/M-phase specific E3 ubiquitin protein ligase)
- INA (internexin neuronal intermediate filament protein alpha)
- CD46 (CD46 molecule)
- DUX4L9 (double homeobox 4 like 9 (pseudogene))
- HTR2B (5-hydroxytryptamine receptor 2B)
- CHRNA4 (cholinergic receptor nicotinic alpha 4 subunit)
- PLCB4 (phospholipase C beta 4)
- ANTXR1 (ANTXR cell adhesion molecule 1)
- PARP6 (poly(ADP-ribose) polymerase family member 6)
- GJA1 (gap junction protein alpha 1)
- GDPD5 (glycerophosphodiester phosphodiesterase domain containing 5)
- RAB11FIP3 (RAB11 family interacting protein 3)
- ABCB1 (ATP binding cassette subfamily B member 1)
- IFNA6 (interferon alpha 6)
- ARSF (arylsulfatase F)
- ZSCAN31 (zinc finger and SCAN domain containing 31)
- ADGRE5 (adhesion G protein-coupled receptor E5)
- FZD3 (frizzled class receptor 3)
- PLSCR2 (phospholipid scramblase 2)
- PIP5KL1 (phosphatidylinositol-4-phosphate 5-kinase like 1)
- POLDIP3 (DNA polymerase delta interacting protein 3)
- ABCA5 (ATP binding cassette subfamily A member 5)
- UGT1A4 (UDP glucuronosyltransferase family 1 member A4)
- DUX4L5 (double homeobox 4 like 5 (pseudogene))
- LSM1 (LSM1 homolog, mRNA degradation associated)
- UTRN (utrophin)
- TMEM126B (transmembrane protein 126B)
- EID2 (EP300 interacting inhibitor of differentiation 2)
- SLC30A7 (solute carrier family 30 member 7)
- NAAA (N-acylethanolamine acid amidase)
- DPP8 (dipeptidyl peptidase 8)
- GAD2 (glutamate decarboxylase 2)
- FOXI1 (forkhead box I1)
- PLA2R1 (phospholipase A2 receptor 1)
- NLGN4X (neuroligin 4 X-linked)
- DUX4L2 (double homeobox 4 like 2 (pseudogene))
- PDS5B (PDS5 cohesin associated factor B)
- XCL2 (X-C motif chemokine ligand 2)
- HMSD (histocompatibility minor serpin domain containing)
- MAN1A1 (mannosidase alpha class 1A member 1)
- MCTS1 (MCTS1 re-initiation and release factor)
- LILRA3 (leukocyte immunoglobulin like receptor A3)
- PDCD1 (programmed cell death 1)
- SAR1B (secretion associated Ras related GTPase 1B)
- TXNDC17 (thioredoxin domain containing 17)
- ENPP3 (ectonucleotide pyrophosphatase/phosphodiesterase 3)
- NUDT9 (nudix hydrolase 9)
- MAP6 (microtubule associated protein 6)
- CNGA2 (cyclic nucleotide gated channel subunit alpha 2)
- THNSL1 (threonine synthase like 1)
- NME5 (NME/NM23 family member 5)
- RIPK1 (receptor interacting serine/threonine kinase 1)
- GRK4 (G protein-coupled receptor kinase 4)
- GATA6 (GATA binding protein 6)
- HDAC10 (histone deacetylase 10)
- CYP3A43 (cytochrome P450 family 3 subfamily A member 43)
- OR3A2 (olfactory receptor family 3 subfamily A member 2)
- TRIB3 (tribbles pseudokinase 3)
- DUX4L3 (double homeobox 4 like 3 (pseudogene))
- SULT1A4 (sulfotransferase family 1A member 4)
- UMODL1 (uromodulin like 1)
- KIF16B (kinesin family member 16B)
- SULT1A3 (sulfotransferase family 1A member 3)
- FBLN1 (fibulin 1)
- UHRF2 (ubiquitin like with PHD and ring finger domains 2)
- SCN1A (sodium voltage-gated channel alpha subunit 1)
- ZNF91 (zinc finger protein 91)
- CD47 (CD47 molecule)
- TRIM68 (tripartite motif containing 68)
- ATRX (ATRX chromatin remodeler)
- SLX1B-SULT1A4 (SLX1B-SULT1A4 readthrough (NMD candidate))
- RRAGC (Ras related GTP binding C)
- XCL1 (X-C motif chemokine ligand 1)
- MBOAT7 (membrane bound acylglycerophosphatidylinositol O-acyltransferase MBOAT7)
- ROCK1 (Rho associated coiled-coil containing protein kinase 1)
- APLP1 (amyloid beta precursor like protein 1)
- KCNJ8 (potassium inwardly rectifying channel subfamily J member 8)
- ARID1B (AT-rich interaction domain 1B)
- EFEMP2 (EGF-like fibulin extracellular matrix protein 2)
- RGL4 (ral guanine nucleotide dissociation stimulator like 4)
- STRADA (STE20 related adaptor alpha)
- ARFGAP3 (ARF GTPase activating protein 3)
- SLX1A-SULT1A3 (SLX1A-SULT1A3 readthrough (NMD candidate))
- SPATS2L (spermatogenesis associated serine rich 2 like)
- ZNF37A (zinc finger protein 37A)
- DUX4L8 (double homeobox 4 like 8 (pseudogene))
- TAS2R42 (taste 2 receptor member 42)
- CXCL10 (C-X-C motif chemokine ligand 10)
- EMX2 (empty spiracles homeobox 2)
- CCNB1 (cyclin B1)
- ZNF521 (zinc finger protein 521)
- POLA2 (DNA polymerase alpha 2, accessory subunit)
- HCRTR2 (hypocretin receptor 2)
- ACOT12 (acyl-CoA thioesterase 12)
- ZNF79 (zinc finger protein 79)
- EDAR (ectodysplasin A receptor)
- SNTB2 (syntrophin beta 2)
- BMP2K (BMP2 inducible kinase)
- GPA33 (glycoprotein A33)
- PRDM5 (PR/SET domain 5)
- NAV3 (neuron navigator 3)
- ZBTB26 (zinc finger and BTB domain containing 26)
- KLK15 (kallikrein related peptidase 15)
- IFT54 (intraflagellar transport 54)
- SOX10 (SRY-box transcription factor 10)
- DCLRE1B (DNA cross-link repair 1B)
- MYL7 (myosin light chain 7)

Set: U343-central nervous system
